Tupaia tana: curated Gene Ontology annotations
Source: UniProt-GOA
Evidence codes: ISS sequence or structural similarity

necroptotic signaling pathway (biological process, GO:0097527)
- TNF (Tumor necrosis factor): involved in, ISS

vascular endothelial growth factor production (biological process, GO:0010573)
- TNF: involved in, ISS
